Epithelial cell, Hair follicle
Mus musculus, CellMarker 2.0

Cell Ontology: CL:0000066
Papers: Single-cell Transcriptome Profiling reveals Dermal and Epithelial cell fate decisions during Embryonic Hair Follicle Development. Theranostics 2020 (PMID 32685006)
Tissue: Hair follicle
Condition: normal

Marker genes (2):
- Krt15 (keratin 15): experiment (PMID 32685006)
- Krt14 (keratin 14): experiment (PMID 32685006)
